Organism: Homo sapiens
Source: Harmonizome dataset HMDB Metabolites of Enzymes
Set type: metabolite
Association: protein-metabolite associations by manual literature curation
Measurement: association by literature curation

Genes (34):
MTTP CPT2 CEL LIPE APOC3 MOGAT2 LIPC CPT1B LIPF PNPLA3 DGAT1 CES1 APOA4 P4HB LIPG PNPLA4 PNLIP APOB APOE DGAT2 LIPA MOGAT1 PNLIPRP1 CPT1A PLB1
MOGAT3 SLC27A1 PNLIPRP2 CETP MGLL CD36 APOA1 LPL APOA5

Gene list: TG(18:3(6Z,9Z,12Z)/18:2(9Z,12Z)/18:3(9Z,12Z,15Z))
Link: http://www.hmdb.ca/metabolites/HMDB53062
